# autosomal dominant intellectual developmental disorder 52

Organism: Drosophila melanogaster
Source: Alliance of Genome Resources disease annotations
Evidence codes: IEA electronic annotation

An autosomal dominant intellectual developmental disorder that has material basis in heterozygous mutation in the ASH1L gene on chromosome 1q22.

Associated genes (1):
- ash1 (absent, small, or homeotic discs 1): implicated via orthology, IEA based on ASH1L (Hsa)

Identifier: DOID:0080231
Synonyms: ASH1L-RELATED CONDITION; ASH1L-RELATED DISORDER; ASH1L-RELATED NEURODEVELOPMENTAL DISORDERS; autosomal dominant mental retardation 52; INTELLECTUAL DISABILITY, AUTOSOMAL DOMINANT 52; MRD52
Parent terms: is a autosomal dominant intellectual developmental disorder
